Relations of Homo sapiens JADE2 in MSigDB transcription factor motif sets, through Pathway Commons

JADE2 has its expression controlled by CEBPB; CREB1; CUX1; E2F1; E2F4; EGR1; EGR2; EGR3; EGR4; ESRRA; FOXA1; FOXC1; FOXF2; FOXN1; FOXO1; FOXO3; FOXO4; GATA4; GTF3A; HIF1A; HNF4A; IRF8; LEF1; MAZ; MIF.
JADE2 has its expression controlled by MTF1; MYB; MYC; NKX2-1; NR1H3; NR1H4; PAX4; PAX5; PBX1; POU1F1; RB1; RFX1; RREB1; RXRB; SF1; SMAD3; SP1; SP3; SREBF1; STAT1; STAT4; STAT5A; STAT5B; STAT6; TCF3.
JADE2 has its expression controlled by TFAP2A; TFDP1; TFDP2; TLX2; ZBTB14; ZEB1.